carnitine palmitoyl transferase II deficiency, myopathic form
Homo sapiens, GenCC gene-disease validity submissions

Identifier: MONDO:0009704

Genes (1):
- CPT2 (carnitine palmitoyltransferase 2): supportive (autosomal recessive, Orphanet)
